Organism: Mus musculus
Source: MSigDB 2026.2.Mm, GO molecular function

Members (11):
Cbr4, Rtn4ip1, Cbr3, Pyroxd1, Nqo1, Cryz, Cbr1, Vat1, Vat1l, Adh4, Aifm2

Gene list: GOMF_NADPH_DEHYDROGENASE_ACTIVITY
NADPH dehydrogenase activity
Exact source: GO:0003959
